cellular bud neck septin ring organization
Candida albicans SC5314, Gene Ontology annotations

Control of the formation, spatial distribution, and breakdown of a septin ring located at the bud neck.

Identifier: GO:0032186
Synonyms: cellular bud neck septin ring organisation
Parent terms: is a septin ring organization; is a mitotic cell cycle process; part of mitotic cytokinesis; part of cytokinesis, division site positioning
Aspect: biological process
Evidence codes: IBA biological aspect of ancestor; IDA direct assay; IMP mutant phenotype

Genes annotated directly (5):
- CDC11 (septin): involved in, IBA
- PPH21 (phosphoprotein phosphatase 2A catalytic subunit): acts upstream of or within, IDA PMID:26991697
- SEP7 (septin): involved in, IBA
- SPR28 (Spr28p): involved in, IBA
- TPD3 (protein phosphatase 2A structural subunit): acts upstream of or within, IDA PMID:26991697; IMP PMID:26991697
